nucleotide binding
Escherichia coli K-12, Gene Ontology annotations

Binding to a nucleotide, any compound consisting of a nucleoside that is esterified with (ortho)phosphate or an oligophosphate at any hydroxyl group on the ribose or deoxyribose.

Identifier: GO:0000166
Parent terms: is a nucleoside phosphate binding; is a heterocyclic compound binding
Child terms with annotated genes: methyl-CpG binding (1); purine nucleotide binding (449); pyrimidine nucleotide binding (1); cyclic nucleotide binding (7); ribonucleotide binding (415); flavin adenine dinucleotide binding (70)
Aspect: molecular function
Further genes annotated only to more specific terms: 499
Evidence codes: IBA biological aspect of ancestor; IDA direct assay; IEA electronic annotation; IMP mutant phenotype

Genes annotated directly (4):
- aroE (shikimate dehydrogenase): enables, IDA PMID:12637497
- carB (carbamoyl-phosphate synthetase large subunit): enables, IMP PMID:10843852; IDA PMID:7648201
- potA (spermidine preferential ABC transporter ATP binding subunit): enables, IDA PMID:8366082
- yajQ (nucleotide binding protein YajQ): enables, IBA; IEA

Genes annotated directly: enables, IEA (56):
alaS, argS, asnS, aspS, cca, cobU, cpdA, cpdB, cysS, ddpD, ddpF, dppD, dppF, epmA, ftsK, glnS, gltX, gluQ, glyQ, glyS, gsiA, guaB, ileS, kdpB, leuS,
lysS, lysU, metG, mgtA, nanY, nusA, oppD, oppF, pheS, phnK, polB, proS, purA, purT, recQ, rnd, sapD, serS, thrS, tilS, trpS, tyrS, ushA, valS, yceM,
ycjS, ydgJ, yejF, ygjR, yhhX, zntA
